Organism: Homo sapiens
Source: GTRD 20.06 (part 1 of 6)
Method: at least one ChIP-seq meta-cluster of the factor in the promoter, -1000 to +100 bp from the transcription start site

Bound genes (17485):
DNAJC18, DCBLD2, INPP4A, LINC02880, RPL41, LINC02541, MBP, RFXANK, STX12, MIR4505, CDK5RAP3, RASSF2, ANO10, CD79A, EMX1, NEK10, FMR1-AS1, ENSG00000236008, DDX39A, FGF6, TMEM238, ENSG00000273961, TBC1D9, MSLN, PRR11,
NNMT, ENSG00000271200, PNO1, ENSG00000231154, CIB1, PECR, RCC1, ZNF580, EEIG2, GLG1, PPIL6, GRSF1, LAMA3, MCCC1, CNOT7, AC010976.1, BSG, RNASEH2C, LEMD2, GALNT9, KIF20B, CCDC12, AC040914.1, PCDHA10, SUCO,
ENSG00000279827, FAS, SIRT1, P2RY11, ZNF213-AS1, RNVU1-28, SNORA13, LOC101927608, SOD1, KCNC1, TARS1, MTR, SKIC8, PSORS1C1, VEGFB, ENSG00000232627, CNR1, RPL21P18, SRRM3, ENSG00000139323, LINC01271, RALY, ENSG00000282840, ENSG00000249776, UBE2R2,
ANXA7, LNC-LBCS, CHMP2B, CDYL, LOC102723305, LIN9, MIR1322, AC004771.3, LRRC36, AC021188.1, ENSG00000235785, CALHM2, MIR129-1, GNB3, ABCG1, WEE2-AS1, AL355803.1, AMIGO1, FADS2, CALR3, TRBV13, DNPEP-AS1, ENSG00000231856, LOC124906892, ENSG00000268149,
PRRT3-AS1, U2AF1L4, AC139149.1, FIGNL1, UQCRH, ENSG00000255121, EXPH5, PDE9A, FZD4, UTRN, CD302, JAM3, PRRC2C, MKRN2OS, ENSG00000244153, FNIP1, BRAT1, ZNF687-AS1, BBX, CD24, MSL2, ENSG00000236200, ENSG00000254554, ENSG00000215878, XRN1,
ROM1, ANKRD17-DT, PLEKHM2, GTF2IRD1, AC105398.1, AC020900.1, ETFRF1, TOP6BL, CACFD1, ENSG00000267022, BAG6, STX11, CLUHP3, TUBA8, RPL22, MIR3912, CKLF-CMTM1, PAX6, VCF2, ESPN, MFGE8, CLDN7, CCNT1, TRABD2B, DSCC1,
ENSG00000253227, CLEC11A, ZNF667-AS1, FBF1, ENSG00000217643, NOX5, CBX1, TMEM256, SLC25A45, SUGT1P4-STRA6LP-CCDC180, UNC13D, AL358790.1, CYP2S1, GFOD1, SMIM13, GEMIN6, TRPA1, NSRP1, FYN, MRPL9, PSMB5, DLX6, ENSG00000249743, ZNF70, MIR3944,
HSD17B8, FAM20A, ANKS6, UBE2E3, PTDSS1, MRM3, ERO1A, LOC124904411, GINS1, THRA, NCOA7, NEMP2, ENSG00000283511, NME4, TBX3, MYO1B-AS1, CGGBP1, ERP44, SRSF9, NTPCR, SCAP, SIGIRR, USP3, KLHL5, TIPRL,
ENSG00000271849, NCKAP5L, NF2, SLC38A1, TMCC2, MTNAP1, FAM229B, AP000640.1, SS18L2, AC123595.2, ECH1, ZNF136, DDX49, MTHFD1, AC087289.2, ILRUN-AS1, BMP2K-DT, PIGS, ENSG00000226284, KANK1, ZNF277, ADAM29, FBXO7, SLC25A40, AC073842.1,
ENSG00000256073, ZNF780A, ENSG00000225205, LINC02166, THBD, MND1, POLR1H, ARID1B, PLEKHJ1, MYO10, PRKAR2A, ULK1, VSTM2L, SMARCA4, RGMB, ENSG00000259059, ENSG00000269304, PHB2, CNKSR1, CCDC127, EHD3, YAP1, ENSG00000259555, DKK2, MXD1,
STAT4, FSD2, RAD51-AS1, ZNF224, SEZ6L2, SUGT1P1, APOBEC3H, TMC1, UBLCP1, MED4, PACSIN2, TPPP, ENSG00000261485, FASTKD3, ENSG00000249069, STMN3, ZNF48, RNASE4, AC012409.1, MRPL19, FIBIN, AC016876.3, NARS2, AC018926.2, TTC27,
CDCA8, HOXC5, BYSL, ST6GALNAC2, NEIL1, H6PD, PPP4R3B, NDUFV1-DT, ENSG00000245281, CUL1, UBA2, NADK, SLC16A11, BRI3BP, PCID2, EPOR, TMCC3, SEPTIN8, ENSG00000259712, SFRP5, KIF7, LINC00620, TAS1R1, DDX39B, IPO11,
LOC105371574, ST8SIA4, MIDEAS, ARPC2, AC069185.1, APOBEC3D, NFKBIE, RERG, ECSIT, FBXO16, PNISR, MLH1, CT69, AP005329.3, AL358473.1, TMEM182, SNORA17B, EMC2, CEBPA, ARMC2, PHLPP2, ENSG00000211829, HARS1, SCX, FBXO31,
URAHP, ENSG00000255471, AP002433.1, AP000757.2, MSL3, GAD2, SIRPA, ATG16L1, ITPR3, SLC25A29, S1PR2, ENSG00000228175, SLC36A3, ENSG00000256861, LINC01864, TNIP2, ENSG00000260101, SLC2A6, SHC4, OPRL1, GH1, ENSG00000163602, PLA1A, MN1, TM2D2,
WDR43, ENSG00000242337, STEAP3, ENSG00000236327, FBXW4, LINC02044, SH3BGR, DHCR24, CCNY, ENSG00000271707, LINC02028, CHRNE, FOXJ1, AL158152.2, ENSG00000227907, AL645608.2, SWI5, GMIP, NCOA1, CEP78, PCP4L1, RHOC, UBE2L3, PNPLA2, DIDO1,
ZIK1, SLC2A10, PDGFC, TRIO, KCTD18, AATBC, GTPBP4, KBTBD3, AC010997.5, TMEM179, ZRANB3, ENSG00000247199, CBLL1, ST3GAL2, FZD5, ATOSA, TMEM54, KDM4D, WBP1, STAG3L5P, ENSG00000258655, AK7, ANKRD54, FMC1-LUC7L2, NDUFA10,
ENSG00000280163, SMYD5, ENSG00000260944, SUN2, MIR4638, ZFAND4, CITED2, CASQ1, INTS12, AP001412.1, TRNT1, FAM185A, ENSG00000258691, PPME1, PROC, SMCHD1, LOC124900193, KIFAP3, AL645608.5, C17orf114, BLTP3B-DT, ZGRF1, KLF2, MIR4739, SLC37A2,
ENSG00000267120, AL161640.1, AC121764.1, IPO4, ZNF500, SLC71A2, DIS3L2, CPEB2, TLCD3B, TMX1, UHMK1, TRIM65, OPA1, F12, LINC03078, SRSF7, MCU, KLRG1, PARD6G-AS1, RIT1, CLDN1, WDR33, LINC01637, GLIS2, RSPH4A,
JSRP1, SAMD8, SCRN1, DTX1, XK, KRT13, EMC1-AS1, NSMCE2, PRKG2, CNOT4, LRP1, SF3B1, AAK1, DCAF17, SLC38A12, RILPL1, GATA4, AL161668.1, TMC8, PRAME-AS, BARHL1, ENSG00000258728, CPNE1, WDR86-AS1, NSMCE1,
ATP8A1, KLF14, LAYN, XKR5, TAF6, SNHG20, ATG7, RPL17P41, RPL23A, ZNF566, SON, SSX2IP, AC005597.1, MIR449C, ENSG00000254854, TYW1B, PSMA5, MIER3, C17orf58, CTNNA2, CZIB, SLC66A2, TMEM131L, AC020743.2, LEFTY1,
PCSK6, LINC02366, ENSG00000260410, ACTMAP, FAM3A, GFPT1, FCRL4, ENSG00000269749, CCDC92, ITGAV, NFE2L2, LINGO1-AS3, KLF7, PLCE1, PSMA4, ENSG00000217746, DOP1A, EIF4E1B, AC087235.2, RNF217-AS1, PPP6R1, CRYGEP, HMGCL, MAN2B1, PMS1,
CPNE8, POLI, POC1B-GALNT4, BORCS8, LINC02321, FBXW8, TRIM46, ROCK2, AC211433.2, RN7SL775P, GTF3C1, MIR4787, COA3, VRK2, TMT1B, CDHR1, EXOC3L4, ENSG00000244065, FIS1, SLC39A14, IKBKG, GPSM3, ING4, ENSG00000255992, LINC02724,
GSTCD, GADD45A, GCSH, ENSG00000177337, DPEP1, F2R, LINC03143, KPNA2, IMMP2L, IFT54, RNF217, SSBP2, KIF26A, TPST1, CALM2, ENSG00000226435, CDC16, TSPAN7, FBXO48, ALDH1L2, CTXND1, RNF152, AARSD1, KRT8, Z93241.1,
NDUFB3, RB1-DT, CASTOR3P, ATP1A3, SPTBN1, PPP2R1A, UBN1, MINDY2-DT, MT1X, BHLHE41, ENSG00000229539, DLG1, AC018521.4, KAZALD1, CPA5, NPM1, ST3GAL5, ARL4D, TNS2-AS1, ENSG00000229715, ZNF233, SERGEF, TIGD2, ENSG00000282278, SERAC1,
ZNF84-DT, PRKAB2, GPR37, BAG4, HSP90B1, DNAH14, ENSG00000231536, MTND5P11, AQP5, KLHL26, YOD1, HERPUD1, MIR3689F, GOLGA3, BZW2, MYO1B, ATF3, KIF14, PURB, TCP11L1, AC012368.1, RICTOR, PLEKHH2, AUTS2, C15orf62,
TRIM16L, KCNN3, ENSG00000267786, UQCC2, RASL11B, C22orf15, ENSG00000227295, AC008735.2, SNX4, CSNK1G3, PARL, TOP2B, AL450344.2, POLA2, GNA13, DNAJC27-AS1, LOC105378482, LEPROTL1, XRCC4, DHX38, MGAT4A, CACNB2, RNF186-AS1, GRAMD1A, CAPN14,
ENSG00000213981, TMEM132E-DT, MIR6790, SLC2A5, MEGF9, HVCN1, GMFG, MCM6, PREX1, CASC2, SCRN2, NFKB1, ENSG00000282527, SYCP2L, FAM151B, AC008641.1, RADX, LOC105372165, NIPSNAP2, SNHG12, NBPF1, IRS1, ENSG00000253603, MIR6780B, AC100791.3,
ARHGAP44, CRELD1, SNORA73B, TMEM254, TESC, MIR339, SNORA24B, ENSG00000274874, AL360270.3, LINC01904, ABCD1, GEM, DNAJC9-AS1, PLAGL2, COQ3, ENTPD7, NCDN, ZNF77, AXIN2, ENSG00000283619, ZFPM1-AS1, AL513320.1, PRAG1, AC010327.5, CDR2,
ALKBH2, TACR2, ENSG00000267692, CDC40, WTIP, SNORD12C, SDC1, GNL2, MUTYH, RNVU1-31, CEND1, S100A3, CLCN3, IGFBP5, HGS, MAP7D3, MRPS27, ZNF239, PLEKHA8P1, MIR4446, ZNF605, SLIT1, EBAG9, ACAT2, UNC50,
SACK1D, JKAMP, CCDC124, ENSG00000269388, MED31, FASN, ABR, LINC01547, CASP7, UQCRFS1-DT, ANXA9, EFNB2, FALEC, MTRF1L, ENSG00000253590, TMEM229A, ENSG00000224321, COX6B2, ACAD8, CDRT15P3, AC012615.2, C16orf95-DT, PANK3, NUDCD3, POLR2J4,
C6orf62, FAM131A, ANKFY1, MIR3689E, LIAT1, CHPT1, CORO2A, ENSG00000251450, IFFO1, CCDC191, SEC1P, UGT3A2, ENSG00000263017, PCAT19, ENSG00000266013, TBC1D14, SLN, DNAJB6, XRN2, TMOD3, AC009831.1, CDC73, CST1, BMP4, UPP1,
KCNA2, PXK, PRNP, MRPL14, AC010504.1, ENSG00000255916, BTAF1, LPAR5, SRP9, EI24, ZNF236-DT, ACADVL, ENSG00000264772, ERCC5, ENSG00000264545, PMF1-BGLAP, TMCO1, AC003991.1, ZBTB41, PHF20, ELOVL2-AS1, SIRT2, ENSG00000250914, PRKCSH, LOC105379342,
FHIP1A, PLK1, LINC03065, CASKIN2, HID1, MAPRE1, VEGFA, AL049597.2, SMG1P5, PPP1R14B, RGS20, SERPINB6, TTBK2, SCO2, KDM6A, LINC00494, CLTCL1, MT-ND3, HSD3B7, ENSG00000267280, DHCR7, BRIP1, AC092468.1, AC025257.1, TTC14-DT,
USP2, STXBP5L, DUBR, TFPI2, SLCO4C1, RNF141, ZNF326, HILPDA-AS1, AC079305.1, SLC4A8-AS1, ENSG00000227110, PHGDH, LMNTD2-AS1, KRT19, AC006450.1, AC090587.2, TMBIM4, ENSG00000268889, ZFYVE21, CAD, BRD3, PBX3, RPSAP31, FA2H, SLC18B1,
RSPH3, GLYATL1, NXT1, CKAP4, C1orf122, RAPH1, RSRC2, DNASE1L2, P4HTM, KCNQ5, CDC42EP4, IDH3A, SNX7, ZNF618, ZNF710-AS1, MXD3, RNASEK-C17orf49, IL32, IL4R, RNF207, CSRNP1, ABCA3, AC106820.4, SLC25A51, MYD88,
ENSG00000238058, IPO9, ADIPOR2, ANKRD46, SLC35C1, GNB1L, DENND5B, LMX1B-DT, IL27RA, ANGPT2, MST1, IDH3G, AC136475.5, ZNF778-DT, KBTBD8, PHC3, LCN10, RFPL2, ENSG00000280359, FKBP15, AAGAB, PDE7B, SKA3, AC010422.2, ST3GAL4,
RIPPLY2, TUBG2, RAB33B, CD101-AS1, NAP1L1, CBX5, CUL2, LAP3, OSGEPL1-AS1, DEPDC4, FGD5-AS1, RPS8, SPOP, AC073517.1, MIR3190, BDKRB2, TNKS2-DT, BRD2, CBR1, CTH, HMGB3P22, SLC18A1, ANGEL2, ENSG00000272162, ARHGAP23,
IL11RA, ZDHHC20, STEAP2-AS1, DMXL1, DNAJC21, RANBP17, ENSG00000226944, ENSG00000249967, AP2A1, TBX1, ZDHHC5, ZNF790, BIK, RGS7, ENSG00000267173, AC009127.1, S1PR5, PPA2, THAP2, HNRNPU, MIR4252, BCL2L1, RBM42, EDEM2, DCTN1,
LOC101928782, MYNN, RIPK2, SFMBT1, ENSG00000235685, ARL15, AC110285.2, ACTBL2, BMP2, RPH3AL-AS1, UCN2, TPR, PEX26, GPR68, ANKH, PSMD12, FRMD3, SMU1, SPAG1, ENSG00000272273, REST, URM1, KCNAB2, LINC00670, RXRG,
AC007834.1, MLXIP, OBSCN-AS1, ENSG00000267750, ENSG00000259347, NUP85, LOC107985792, MCTS2, AGBL4, AP001062.2, HAS2, TMEM272, NACA4P, SSTR5-AS1, HS6ST1, TRIM47, AL590787.1, ENSG00000235010, SLC25A6, RNU1-5P, TTC28-AS1, CACUL1, MAPK8IP3-AS1, ARHGAP40, COPB2-DT,
ICMT-DT, SLC75A1, SLC1A1, TMEM127, GABPB1, ABCA4, ZNF473, AC078883.2, ZBTB47, EOMES, ENSG00000272894, AL390294.1, DNAJC28, ENSG00000266989, ENSG00000213148, RFTN1, SERINC4, AP002807.1, ENSG00000253552, NXT2, TOX3, TRMU, ZNF574, FLVCR1-DT, ENSG00000279792,
HDAC8, RFX5, LRRC47, ANXA2R, LIN54, AC093512.1, CACHD1, FARS2, CKLF, FUCA2, NUB1, PRKCI, SAMTOR, SERTAD3-AS1, AC004584.3, SIRT5, SMAD9, CCDC167, ENSG00000263063, CUL5, C1orf216, ANTXRL, LINC02022, TNK2, MLEC,
PBX1-AS1, ENSG00000280186, LIPE, ZFAND2B, SPAG4, RFX3, KLHDC9, MKKS, KPNA6, TRPC3, ANO9, STX3, MTCL3, IGFLR1, MAST1, ENSG00000267001, LIN7A, PHF23, GPRC5A, EIF2AK1, ZMYM5, LRRC37A3, ATP11B, UQCR10, CDC25A,
PSME4, GGA3, KIF22, POU2F2, FGF12, TBXAS1, CPEB1, SLC22A31, IYD, AC006026.3, RAMAC, ATG12, PRDM11, RBM12B-DT, FARSB, GIN1, SOWAHD, ODR4, INA, TAMALIN, AKT2, ATP5PD, MAPT, SAPCD2, ENSG00000253567,
SCAMP3, OXTR, ZNF219, OGFOD2, ENSG00000259650, ALKBH7, ENSG00000270149, MSRB3, RNF128, ENSG00000276496, ASF1B, CXCL17, AKAP7, GFRA1, WARS1, SLC45A3, B3GNT3, ENSG00000268186, SGSM2, ZNF786, EN2-DT, PYROXD2, SPINT1, IMP3, IQGAP3,
LARS1, FNTB, PRXL2B, NASP, YAP1-DT, ENSG00000280607, MIR193A, SLC35B2, ENSG00000250900, CAB39L, PRCD, C10orf90, PHF5A, FNBP1, DCDC2B, HNRNPAB, KIRREL3-AS3, JPT1, RIPK4, ABCC5, SAFB, MAX, FAM171A1, FSTL1, FAM219A,
ENSG00000253126, GPR176, FGF12-AS2, ENSG00000226668, LRRC10B, TMEM177, HES4, ERG, SERPINB1, SCD, SYN2, CARHSP1-DT, DECR1, RAI1, SH3BP1, RALGDS, KAT8, KCNC4-DT, ANKRD11-AS2, PPP1R12B, POLR1HASP, MID2, ENSG00000257985, FCHO2, AC103952.1,
VWA2, LSM14A, LEF1-AS1, MIR1302-3, ENSG00000063587, BABAM1, SLC6A11, F3, KCNH6, PTGR3, POU2F1, LINC01585, C12orf74, ZNF232-AS1, SNRPF-DT, AGAP2, DOCK1, MYCN, POP7, AL049796.1, KIF4A, ENSG00000230515, AC006116.9, RNU4-29P, DNAH10,
MEGF10, MEF2C, ESF1, WDHD1, LOC105376892, FXYD3, RSBN1L, GPHRB, RAB26, GLMN, SRSF4, FTSJ1, WIPF3, TMEM9, USO1, SYNGR3, ENSG00000236269, AL365436.2, AL391262.1, DRD2, ENSG00000265168, NTN4, IGLV4-69, UQCRC1, ZNF26,
ZNF460, ENSG00000225746, SH3GL1, ZBTB40, LOC400748, ENSG00000246095, ENSG00000257155, HCCS, ENSG00000248727, SWT1, PRSS27, ADAMTS3, CDO1, ATP13A1, RPL23AP8, ADPRS, TAF9B, ENSG00000271741, ENSG00000280187, ENKUR, ILRUN, AL357127.1, CAND1, IQSEC3, ENSG00000267299,
LCN6, TMED4, NTRK1, MKLN1-AS, RRAGD, AC100791.2, ENSG00000279161, ENO2, TOM1L2, SKIDA1, ART5, ENSG00000272523, AC005696.1, IGLV1-36, GPR158, GABRP, NPHP3-ACAD11, CCDC71L, VTRNA1-3, RPAP2, PNCK, DERL2, INKA2, PLPP5, ENSG00000228485,
PARP1, WDR27, NOC2L, ENTPD1-AS1, ENSG00000236021, GALNT4, AC244250.1, ENSG00000268061, ATP6V1E1, KTI12, SMG5, FAM107B, AP005432.2, CSNK1G2, ENSG00000273046, GNAI1, ZNF260, SNHG11, OCA2, KPNA7, MED12, ENSG00000224671, DTD1, SPSB3, GPR161,
ZNF446, AC093503.1, UEVLD, ENSG00000261420, ENSG00000280138, ENSG00000251301, FAM180B, DHX9, KIFC2, LINC00958, AC006960.3, AC069148.1, AC138466.3, SENP1, WDR4, AL592431.1, MRPS34, SNORA3A, UBAC2, SLC25A25, SPPL2A, CEP104, FAM117A, TGFA, ENSG00000272772,
ANKRD49, MOCS1, AC004870.4, SGIP1, PTPRQ, LINC02118, CBX3, CDCA7L, WFDC3, LMTK1, H2AC8, DFFA, MED28, MRAS, C9, SMPD1, ALPK1, MED22, TRMT6, ZDHHC9, U2SURP, PUSL1, ZBTB10, DPH1, CGNL1,
AL139035.1, ENDOV, FLT1, GTF2IRD1P1, TRMT112, NUP98, MOSPD2, ENSG00000261595, NYAP1, FIGN, GAS6-DT, BSPRY, LINC03015, PGRMC1, COL9A3, SLC6A3, AL132655.3, GNG12-AS1, GSEC, AL161772.1, Z93930.2, MIR4311, ENSG00000272617, TMEM62, AP000997.3,
ZNG1A, ZC3H18, RELCH, ENSG00000272139, GCC2-AS1, MYZAP, GOLGB1, ENSG00000279613, SRFBP1, TCEA1, ACTN1-DT, INO80B-WBP1, RPL39L, FES, RAB23, HS3ST3A1, LEMD1, MINPP1, SMC6, AHRR, DNAJC27, AL161421.1, AL031186.1, ENSG00000257800, AC126696.1,
LAMB2, C10orf88B, ENSG00000234397, MIR34AHG, ZKSCAN4, KRT19P2, RN7SL443P, CNOT1, CCDC62, DPY19L2P2, AP005137.2, GALNT18, SLC9A6, HYI, RPL26L1-AS1, WDR81, GTF2F1, CA11, ZCCHC10, ENSG00000254979, AC005785.1, IFT22, AC242426.2, LINC02026, PRKCQ-AS1,
NENF, AC073283.2, AL137009.1, P3H3, SDC4, TMEM116, TZMP1, SOX2-OT, LBHD1, HK2, RNASEH1-DT, C1QTNF1, TNS2, KIAA0513, RBM34, MIR4466, HTRA1, TPMT, KANSL1L, HHIP-AS1, ENSG00000253395, AC010280.1, TENT5C-DT, ENSG00000261423, NNT,
KIF9, ZNF649-AS1, FCHSD2, TMEM181, AC025154.1, SYT12, CAMK2G, AL451085.1, ZNF345, STN1, RAX2, ENSG00000283332, ENSG00000279036, GABBR2, MFSD1, DGAT1, COA4, OAZ2, NDUFAB1, ARL5B, DGKE, ZFP82, GPATCH11, POLR3G, KCTD16,
TLDC2, SLC6A17, RMND1, FBXO25, SLC12A3, ANAPC7, VPS9D1-AS1, HDAC5, QRICH1, KLF5, AP001360.1, AC022447.2, PRR29, AL133343.1, ITGB3, THAP7-AS1, ATP5F1C, SRI, ENSG00000254483, MIF, HSD17B11, GCLC, MYCL, PHF10, USP54,
ZNF169, SACK1E, AGPAT1, HOMEZ, ATAD3A, TMEM109, PIAS1, ZBED3-AS1, ISG20L2, UBXN7-AS1, PCCB, MAP1S, ENSG00000267980, POLR3K, PHTF1, TNNT2, POLM, MICB, MED10, ENSG00000277602, LNPEP, ENSG00000272911, AL121672.3, EPAS1, POU3F1,
AC087623.2, UXT, C2orf68, IGFBP6, RNF38, PSIP1, CNBD2, CLMP, CFAP90, OSGIN2, EPC1-AS1, AL035425.2, RASL11A, METTL23, JMJD8, CRYM, GNAS-AS1, LYRM1, FAM86JP, AP005264.1, MRAP2, SH3RF2, SEPTIN4, AC012615.4, ANAPC4,
CEP19, CIRBP, AHSA2P, DIXDC1, AC100810.3, CSRNP2, INAFM1, ZNF571, ENSG00000267239, MPP1, LRRC75A, ITFG2-AS1, VPS29, SLC25A5, UBE4A, THOP1, PLEKHA8, AC005920.1, ERI3-IT1, PELI3, THRAP3, SEC11C, UBE2M, ENSG00000259641, APOM,
KCNK4, AKAIN1, AXIN1, KLHL25, GMDS, KNTC1, ENSG00000244627, EBP, VPS13C, ENSG00000257839, ENSG00000268163, CTSK, DPH2, PTGER1, ENSG00000258048, ZNF232, EIF1AX, ZNF280C, GPRC5C, SERPINF1, CDIN1, VAMP4, FAM171A2, ZNF20, AC245052.1,
NUTF2, ENSG00000177738, ALDH18A1, AL357673.2, MED24, ENSG00000280240, SERTM1, L3MBTL4, FBLN2, TSPAN2, NIPSNAP3A, AGBL5, MARS1, CD72, GFAP, EBF3, IL4I1, RPS29, CGA, CHSY1, ARK2N, LOC101926907, SPIDR, RALYL, ST6GALNAC4,
PHOX2B, TRIAP1, TYRO3, C1orf232, TMA7, ALDH16A1, PSMD3, RNF167, ANAPC13, FAM222B, CRIP1, RAI14, PICART1, SMIM45, CCNJL, ZNHIT1, SRGAP1, DPP4, DYRK2, ENSG00000278324, FAHD2A, ZNF223, SNORA50C, ENSG00000204422, TMPO,
ENSG00000267676, LRP5L, SNORD13, MRPL53, MEN1, CRYBB2P1, SBK1, UGGT2, ENSG00000279362, KCNK12, RAB10, PCNT, KMT2C, EPHX1, RABGAP1L-DT, ZFAND5, ENSG00000224311, TNRC6B, LEPROT, PRSS1, CLDND2, ENSG00000237436, MCRS1, EXT1, SKP1,
LOC101928335, OLIG1, SAXO4, RRP1B, NUBPL, ORMDL2, EDNRB, SREBF1, FBN1, JAKMIP2, ARHGDIA, MDS2, TATDN3, ENSG00000234695, ENSG00000163156, ENSG00000279886, AC025754.1, PSMB4, NEMP2-DT, PGLS, ENSG00000141979, SCRN3, RBM15B, AC007787.1, A2M-AS1,
LYRM2, CD276, ENSG00000267422, TASOR, LINC01152, RASAL2-AS1, GCOM1, LAS1L, LINC02367, ENSG00000269476, ATP5F1B, PDGFB, TRABD-AS1, HSD17B4, ATF6B, MIR4478, REV3L, AC099524.1, SSBP1, KCNIP2-AS1, RUMY1, CD7, LRIG2-DT, NBEAL1, FDPS,
PRPF31, GPS2, ZC3H3, RIC1, HECTD1, AC016257.1, RNA5SP250, PHF13, RIC8B, PPP4R3B-DT, APPL1, CAPN10-DT, RNA5SP456, KLHL13, STIMATE-MUSTN1, CRELD2, AC093424.1, AC026316.2, ZSWIM3, TNNT3, SMPD3, ANKRD2, DDX59, AC074050.2, AL021937.4,
CABYR, AFAP1L2, PMS2P4, PIGL, CHPF, ENSG00000269172, PREB, POLR1G, RMI1, COQ7-DT, ZC3H13, RNF157-AS1, CFAP58-DT, HAUS1, SPMAP2, RGS7BP, SLC40A1, TMEM198, ENTR1, LOC124900531, DNASE1, G2E3, ANKEF1, SPATA2L, VPS26B,
CDHR3, POLR2K, ENSG00000242759, LINC01750, PROB1, PNRC1-DT, MAP4K2, FKBP14, RSPO2, PRAM1, C1orf52, WWOX, RPS17, ENSG00000276100, AC140725.1, RCN1, INSL6, KLLN, ZNF250, MMP2, ENSG00000267348, CREB3L1, RHOG, KIF3B, C1orf167,
RHOBTB2-AS1, STUB1, KIF1A, RAB43, ABHD1, GXYLT1, ENSG00000237126, CMTR2, ABCF2, AL137784.2, ISL2, TMEM11, WASL-DT, ZNF337-AS1, ZNF33B, TIMMDC1, AC026191.1, PPP1R8, SPRED2, CNDP2, COX20, ENSG00000251445, CKB, DNAJC3-DT, GRAMD2B,
IPO13, FBXL17, ANKRD12, RUSF1, SSR2, GLTC1, THSD1, ZBTB22, MAP4K4, AC008686.1, AL358933.1, ZCCHC7, GSN, ADGRA3, PIERCE2, TSR1, RAB22A, ZNF391, CCDC85A, CHMP4A, CCDC88C-DT, PRG2, SOX5, PPP3CB-AS1, PPAT,
SEC61G, ADAMTSL3, IGF2-AS, GPHN, ARL14EPL, MTSS1, ENSG00000233492, ELP3, SMIM22, ENSG00000196295, WDR89, CPSF1, SPOCK2, SYNPO2, SPAG7, TTC34, ENSG00000254762, TMEM170A, AMIGO2, RETREG3, SPATS2L, KIF23-AS1, ADAMTS14, GK, AL392172.1,
BTF3L4, CHL1, SNORA71D, UBAC2-AS1, SRPRA, FOXA2, ENSG00000271959, GLA, CSTF3-DT, ANKRD34B, ZNF423, NPPB, AACS, C8orf74, LBX1, ELAVL2, SMG7-AS1, ZDHHC7, PRH1, RBM8A, LINGO1-AS2, HOXB-AS1, CABIN1, CDK18, LMF2,
ENSG00000255835, PEX11A, ESRP2, SEPHS1P6, PTGES2-DT, ENSG00000269014, NAP1L4, TBC1D4, ENSG00000273269, SCTR, NES, PLXNB2, MIR6089, AC092279.1, ENSG00000278861, ENSG00000283269, RGS9, AL139424.1, MKLN1, HSD17B14, PAQR9, PPP1R12A, ENSG00000279816, PEX10, EPS8L1,
AKT1, ENSG00000249319, DACH1, KCP, ZMYND10, NME1-NME2, RSPH14, PARAIL, SYN1, ATOX1, OGDHL, SRGAP3, NAT14, UBE2S, PLSCR1, GPN3, GSG1L, EDC3, Z92544.2, DCLK2, POLR3A, MGAT1, CD9, NFXL1, LMBR1L,
EIF4E2, YIF1B, ZSCAN30, HYCC1, SLC22A11, ENSG00000233723, BAIAP2L1, LATS2, CDYL-AS1, C14orf39, RGS10, LOC124904890, NCLN, CNOT3, PABPC1L, NISCH, LXN, FNDC3B, DNM1L, APEX1, NR2C1, METTL3, GOLGA8B, MIR126, AC004839.2,
SEC23B, GLRX3, NT5C1A, AL136982.7, RPL17-C18orf32, SIRAL2, GADD45G, CYP27B1, C1GALT1C1, ARL6IP1, EPM2A-DT, TC2N, USP53, EIF4E, GALT, MIR17HG, EAPP, DENND2D, GPR19, CTSC, MRPS17, TAF5, TRAJ31, ITFG1, PARP14,
OSM, NRROS, RAB11FIP3, LINC03009, RN7SKP37, CHKB, TBC1D1, ENSG00000233547, CFAP206, UMPS, TMEM74B, EDAR, ENSG00000230866, SNX30-DT, KIF5B, AQR, ARB2A, CISD3, AC079414.1, AP000911.1, C1orf21, ENSG00000280117, GAPDHP22, TSNARE1, SLC9D1,
MVB12B, RHOH, SEMA4A, PAPSS2, FAM219B, WNK1, AL049780.2, ENSG00000227589, INPP5B, EXO1, THBS4-AS1, IRGQ, KHK, AKAP1-DT, AL136982.2, NPC2, ENSG00000225975, CFAP210, TSPAN14, ZBTB7C, ENSG00000255663, EEF1A2, ACY3, ANKRD31, ZFYVE27,
AC104836.1, NKILA, DOLK, MX1, MIR4425, DDX21, CYP1A1, AC012313.7, DDX6, EWSR1, ENSG00000218586, NPLOC4, WARS2-AS1, TOR1B, RNASEL, HOXD3, TIPIN, EFR3A, SDHAP3, BBS10, GSK3A, CSF3, JADE3, IRAG1-AS1, NFAM1,
GALR1, KRR1, GGTA1, RPS17P6, ENSG00000255136, SH2B1, GRIFIN, ENSG00000224093, ZFP57, POU3F2, OSR2, AC145285.6, KCNA6-AS1, ENSG00000258568, GSTA4, MAN1A1, MIR6892, C17orf113, MIR142HG, MRI1, ZNF234, DHPS, ENSG00000186184, AL162412.1, AL390254.1,
RAB21, SPMAP2L, DBX2, FEM1C, KCND2, EID2, AP2B1, SSR1, SLITRK5, SGTB, LRRCC1, CDH24, LINC00240, CMPK2, MAPDA, ATG101, TULP4, CHADL, SLC27A5, HHAT, RNU6-563P, ACTL6B, RPS21, NACAD, RABEPK,
DMTF1-AS1, MDC1, SLC26A11, UCHL3, C1orf94, TTLL9, MTFMT, TRIB1, GDF9, SPATA7, PAK3, ZNF860, STYX, RAB8A, PCGF6, RPL7L1, TP53, USP30, TRAPPC12, SRC, PRKD3-DT, RPL35A, ZNF222, LTB4R2, PRRG4,
RNF225, AC010336.3, SOCS6, MTRFR, FBXO2, MAL2, ISOC2, NGF, ACOT2, LSM11, KCNN4, MRPS35, NRIP2, VPS33B, ERMP1, LCORL, TRIM25, RTL8A, ERV3-1, FAM110A, SWSAP1, ATP6V0B, RHOBTB1, PGD, PRSS35,
MRPL15, E2F7, CXCL12, RAB30-DT, ESM1, SNRPD1, SCAT1, AC093904.1, PKP2, ENSG00000271040, PARM1, KIF3C, MEMO1, ENSG00000223669, HCFC1R1, HNRNPLL, AC010205.1, REPS1, PREPL, GPC6, CCDC80, SLC34A3, DUSP6, PTBP2, MIR3689A,
MALSU1, ANKS3, XRCC2, SLC39A13, LOC101928796, ENSG00000261459, LIF-AS1, MDP1, DSTYK, ENSG00000280155, MGME1, CRK, CCDC8, ZNF747-DT, TSPAN13, NXNL2, WIPF2, MAN1B1-DT, ADD3-AS1, LAMP3, ACVR1B, EIF1, NOP56, RAB32, ENSG00000230992,
ZNF202, KLHDC10, ENSG00000278982, AP003774.1, SIRLNT, ZBTB18, ZNF793, DNAJC3, DBR1, SNAP29, USP19, USP33, ENSG00000254670, ORAI2, GOT2, ZBTB34, CEP120, VIM-AS1, GDPD2, AC073050.1, TAFAZZIN, SCO1, DDIT4-AS1, AC106789.1, EXOSC9,
CHEK1, CRADD, PLAA, AIG1, ENSG00000273217, TTC33, TRIM69, PPAN, STRIP2, MIR4518, AL627171.1, MAP3K12, ENSG00000272888, EPM2A, RTL5, GNAL, MZT2A, POU2AF1, DXO, LDLRAD4, PARP16, FNDC5, LINC01780, ADAMTSL4, PPP5D1P,
ARK2C, ARAP1-AS2, CDC14B, ITCH, SPDL1, IFI27L1, AMN, PLEKHA7, SCAPER, UBE2V1P4, KCNJ2-AS1, ARHGEF16, COL2A1, AVPR1A, GLB1L2, ABCA5, CD93, LETMD1, ADSS2, TAF11L12, ACOT8, ENSG00000280217, ENSG00000249112, DNAH12, CYS1,
PM20D2, BBC3, CD55, GRIA4, ENSG00000239500, AKT3, ZNHIT6, ENSG00000145979, ENSG00000272647, MBD1, ZC3H14, ESD, CFAP100, LINC02777, LIN28A, LINC00316, ENSG00000235042, BST2, DCLRE1B, LRRC7-AS1, CRACR2A, RPL36A-HNRNPH2, LOC124902923, ERC1, ZNF484,
EIF4H, HOXC4, AC007786.3, PSTPIP1, RBMXL1, TGFBR3, ZNF181, ENSG00000268083, KCTD21-AS1, ENSG00000249249, SYCN, PRKACB, AL138762.1, UBE2Q1, ENSG00000235510, TSC2, AC093248.1, CAP1, AVPR2, ZNF407, DCLRE1C, KLHL24, ACACA, ENSG00000226859, ZSWIM4,
CCDC88B, TMEM101, MIR4462, RASGRF1, ARMC9, CCDC88C, AC100836.1, GADL1, GFPT2, BDP1, BSN, PPP2CA, BBOF1, BTF3, AKAP12, STING1, ENSG00000283352, MIR593, ETFDH, HERC1, ITGA3, AC067817.2, DDIT3, CEP55, MAEL,
TWNK, EZR, ZNF420, TSHZ1, BRMS1, CLN3, RASA2, CCN3, SLBP, SF1, PCYT1A, CHD6, MRPL18, ARF3, RNU6-570P, SEC31B, CES2, ENSG00000258446, SEPTIN7P9, MPDU1, ANKRD17, AC023790.2, PSME3, ADGRL1, LINC02831,
PRDM5, SCAMP1-AS1, ENSG00000249898, AVP, ELFN1-AS1, TSLIG1, C12orf60, MGRN1, TDH, ENSG00000226819, NUDT16L1, ANKRD1, BMP3, NAXD-AS1, LGALS14, PHF1, ZP3, ZNF189, GNPDA1, WFDC2, PTPN21, DSN1, LACTB2-AS1, ANKRD39, ENSG00000230955,
TAF6L, TMBIM6, AC027801.3, GRN, LINC02288, DIO3, CEP290, AP1S1, ARID3C, NQO1, SLC6A12, SYVN1, SRRM2-AS1, BIN1, CAPN13, RAB27A, NT5DC3, PKNOX2, MARCHF10, ENSG00000271335, AL136301.1, MB, ENSG00000232065, MIR155HG, C2orf15,
ENSG00000231188, EDN1, FOXQ1, THAP5, ABHD4, MARF1, LINC01273, GPC2, ENSG00000230337, VPS35L, PEX1, GADD45B, CD109-AS1, SNRPD2, TRPV4, MAGIX, ROBO2, RAB11FIP4, C22orf46P, LINC02641, MRPL20, WWTR1, RAD51B, ENSG00000261431, TNFRSF1B,
DIAPH3, RCHY1, ENSG00000276784, ENSG00000270982, LZTR1, HSPB9, MRPL52, SHANK1, ENSG00000167807, ENSG00000223745, MED11, C14orf132, PARD3B, POMP, GOT1-DT, SEC14L2, ENSG00000258507, AKAP5, AC022154.1, ACTR8, PDE4D-AS1, KIZ, LINC00173, PALM, IRX6,
GIGYF2, RNY3P11, PRKCZ-DT, ARL8A, ZNF518A, FRMD3-AS1, ENSG00000280530, OLMALINC, EHD1, RHCE, MANEAL, AL133481.1, ENSG00000232504, IL15RA, BAZ1B, RN7SL1, ZWILCH, RASSF8, NME5, NID1, RPS25, MRTFB, PADI1, TCTN1, MSN,
ENSG00000273015, SOCS3-DT, CHSY3, CERKL, SUGT1, COPS7B, ZNF672, AC009511.2, LINC01569, HMOX2, TMEM98, RFX7, OVOL3, ZNF433, WDR12, CHRNA9, SF3A2, TCF3, LAMTOR4, H2AC15, MIR139, AC008655.1, LLGL1, LCMT2, ENSG00000259409,
RORA, RNF103, GJC1, SNHG10, ANKRD33B, IPO7, ENSG00000256984, TNPO1, CFAP119, TNFRSF11A, CAMKV, TRIM52, ENSG00000270024, SPRING1, ZNF382, ENSG00000273270, MIPEP, RAB2B, MYCBP2, KMT2D, DHX32, TBX21, BECN1, NEAT1, IRF1,
CNOT6, SEMA6D, AC019257.2, DOCK5, QDPR, CRISPLD2, VILL, POLR2B, IGSF9, ME2, POPDC1-AS1, L1CAM, TRIM2, VWA7, ENSG00000283411, RELT, SNHG5, FBH1, CAMKMT, EXOSC1, LINC01159, MCM8-AS1, ENSG00000256407, PSPC1, LIMK1,
MIR648, ENSG00000279340, SLC22A12, KLHDC2, DPH6, ENSG00000258665, EXD1, HOATZ, HOOK3, GATAD2B, AC011445.1, LILRB3, ENSG00000250629, DLGAP5, AC017104.3, LACC1, CCNQ, RNF8, LRMDA, MPHOSPH8, SLC4A8, NCAPGP2, ZKSCAN2, SBNO1-AS1, ENSG00000279781,
SLC28A2-AS1, ZNF341-AS1, RABGAP1, SACK1G, RWDD1, PSMC6, ZBTB20, PRUNE2, LGI4, ALDOC, MEAK7, CSPP1, TRPC1, XRCC3, LINC00870, MERTK, LOC389602, DNAJC22, ARHGAP10, ASCC3, ENSG00000257718, KDM3B, ENSG00000264860, GRK5, ENSG00000196593,
PARP12, XNDC1N, DENND6A-DT, ENSG00000273812, ZBTB8B, TGIF1, GPR199P, ENSG00000269151, GPSM1, LGR4, ATP8A2, SMIM10L2A, EOLA1, CEP83, VIPAS39, NUDT5, ABHD17C, ACOT7, CRTC1, TCTN3, DENND1A, RUBCNL, UBE2V2, AC107373.2, CYP1B1,
PRSS29P, NLGN2, MRPL34, PDP2, AC023389.1, DNAJB12, ENSG00000269038, AHSA1, MVB12A, ADRB1, CCDC102A, FOXP2, ENSG00000244668, FAAH, PKD1L2, SBDSP1, RAP1A, ENSG00000279306, PPP1R7, MKRN1, ENSG00000255254, DCUN1D3, SH3TC2-DT, LINC02907, ENSG00000279716,
MLLT6, CCNH, EXOC4, TCF25, IL17RC, PTPDC1, TTC7A, TIRAP-AS1, AL139288.1, STAC, AC011479.2, CFAP43, FGFR2, RNU6-920P, LIMCH1, BAG2, ENSG00000266208, TP53TG1, MIR1229, MIR3613, SPRY2, LMTK2, ENSG00000282682, IFT57, TMEM267,
ENSG00000253290, MRPS28, JPX, CEP162, STK39, JDP2, DGKZ, KDM2A, SPON1, CYP4F22, GRK4, SP6, AC139493.2, PTCD1, POC5, TJAP1, DNALI1, ARC, TIMM9, LMBRD1, NPTX1, SOX6, LYPD6, ENSG00000253720, ZNF607,
ZC3H12A, LGR5, LMO7, NGEF, RPSAP62, HOXA10, DUSP1, ENSG00000250603, PDXP-DT, SLX9, RAD23A, SMPD4BP, EDIL3, ZNF787, ITPRID2, DNAJC1, MIR8077, PROZ, RNA5SP158, PLA2G3, TARS2, TRIM62, FOXB2, ENSG00000275589, EXOSC4,
HMX2, AC026785.3, ACOT13, TMSB10, ZNF577, DSTN, PHYKPL, AC112220.2, AZGP1P1, NAF1, NDUFAF3, NR2F6, WDR55, LITATS1, AC009118.2, MTCH2, AOC1, BLNK, AMMECR1L, AQP3, PGLYRP2, MTMR7, ENSG00000254893, SGMS1, SH3PXD2B,
ENSG00000228327, WDR26, ENSG00000250339, HYKK, OGA, MIF4GD-DT, ENSG00000234928, IQCN, EPS15L1, ENSG00000260702, IGLV7-46, AC009269.5, PADI2, ASNS, TJP1, KCNN1, SPIRE1, MRPL38, CHN2, KCTD8, SNX18, AL157400.5, ENSG00000279283, PLPP1, MAPK12,
ADAMTS6, P3H1, NKAIN4, PPP1R9A, TMEM109-DT, EGLN2, MHENCR, HHEX, SPATA4, NR1H3, H2AX, LOC124903667, SLC4A11, CHD1L, TATDN1, AARS1, MIR4487, AC091045.1, BAALC, HAX1, BCL2L13, MIR191, ENSG00000215464, CREB3L2-AS1, ALG14,
CCDC142, AC009542.1, CFAP410, CYRIB, CDC26, CYB5D1, ENSG00000269516, CD163, WNT7A, AL691482.3, PTPRB, PSENEN, RPS2P52, SEMA6C, ETHE1, ARHGEF10, HINT1, KDM7A, SLC24A4, EMID1, AIRIM, SLC38A9, METTL25, WSB1, CD83,
ZFP90, RPLP0P10, ARRDC3, STUM, SELPLG, NRM, AC005342.2, LYPLAL1-DT, PYGM, MAPK6, ENSG00000283000, ENSG00000268750, CAGE1, ZNF654, ENSG00000228616, ZNF470-DT, AP001107.2, COMMD2, AC004854.2, LLPH-DT, PCK2, RACK1, NOP10, MAT2A, DSE,
WBP2, FAM20B, ENSG00000279491, MET, ZFP28-DT, FAM217B, BTBD7, SLC50A1, GSC, PNPLA8, GALE, AAMDC, TBL3, LRRC31, MZF1, MIR4435-2HG, FAM163B, TMEM250, RBBP7, TPBGL, PARP2, ENSG00000223791, TP53BP1, KBTBD11-OT1, AP000347.2,
TSPAN10, NFS1, CFAP74, QPRT, KCTD13, AC124276.1, RNA5SP393, AC006504.7, TRMT2B, AC005537.1, FBXW2, NUDT16-DT, EARS2, AC084125.1, PLXDC1, HSD17B10, CCDC137P1, INTS8, MEST, PCDH10-DT, TLCD1, MTHFR, CALML4, RND2, TMEM69

Factor: GLIS1 (GLIS family zinc finger 1)
